# Subcortical band heterotopia

Organism: Homo sapiens
Source: Human Phenotype Ontology gene annotations

A form of subcortical heterotopia with mislocalized gray matter within the white matter.It is defined as longitudinal bands of gray matter located deep to the cerebral cortex and separated from it by a thin layer of normal appearing white matter. It is part of the lissencephaly spectrum.

Genes with this phenotype in their diseases (9):
- FAT4 (FAT atypical cadherin 4): van Maldergem syndrome 2 (OMIM:615546)
- PAFAH1B1 (platelet activating factor acetylhydrolase 1b regulatory subunit 1): lissencephaly due to LIS1 mutation (OMIM:607432)
- TUBB (tubulin beta class I): complex cortical dysplasia with other brain malformations 6 (OMIM:615771, 1/3)
- KIF2A (kinesin family member 2A): complex cortical dysplasia with other brain malformations 3 (OMIM:615411, 1/2)
- EML1 (EMAP like 1): band heterotopia of brain (OMIM:600348, 4/4)
- TUBGCP2 (tubulin gamma complex component 2): pachygyria, microcephaly, developmental delay, and dysmorphic facies, with or without seizures (OMIM:618737, 2/5)
- LAMB1 (laminin subunit beta 1): cobblestone lissencephaly without muscular or ocular involvement (OMIM:615191)
- TUBG1 (tubulin gamma 1): complex cortical dysplasia with other brain malformations 4 (OMIM:615412, 1/3)
- DCHS1 (dachsous cadherin-related 1): van Maldergem syndrome 1 (OMIM:601390)

Further genes annotated to more specific terms (1):
- CEP85L (centrosomal protein 85L)

Identifier: HP:0032409
Parent terms: is a Lissencephaly; is a Subcortical heterotopia
Child terms with annotated genes: Posterior predominant subcortical band heterotopia (1)
